integrin biosynthetic process
Gallus gallus, Gene Ontology annotations

The chemical reactions and pathways resulting in the formation of integrins, a large family of transmembrane proteins that act as receptors for cell-adhesion molecules.

Identifier: GO:0045112
Synonyms: integrin anabolism; integrin biosynthesis; integrin formation; integrin synthesis
Parent terms: is a macromolecule biosynthetic process; part of plasma membrane organization
Aspect: biological process
Evidence codes: IEA electronic annotation

Genes annotated directly (1):
- COL5A1 (collagen type V alpha 1 chain): involved in, IEA
